Organism: Homo sapiens
Source: Human Protein Atlas

Genes (4):
ACAD8, AUH, HIBADH, HIBCH

Gene class: Branched-chain amino acid catabolism
